Disease: Rhabdomyosarcoma
Species: Homo sapiens
Database: DisGeNET, all sources
UMLS: C0035412
Class: Neoplastic Process

Score 0.3 or more (15):
NBN, ALK, PTCH1, FGFR4, HRAS, DICER1, BUB1B, PMS2, IGF2, MYOD1, VEGFA, CNR1, SLC67A1, PTMA, TIMM10

Score 0.1 to 0.3 (30):
- CDKN2A (cyclin dependent kinase inhibitor 2A)
- ANGPT2 (angiopoietin 2)
- NF1 (neurofibromin 1)
- NRAS (NRAS proto-oncogene, GTPase)
- BRCA1 (BRCA1 DNA repair associated)
- BUB1 (BUB1 mitotic checkpoint serine/threonine kinase)
- DES (desmin)
- EPHB2 (EPH receptor B2)
- FOXO1 (forkhead box O1)
- GLI1 (GLI family zinc finger 1)
- MSH6 (mutS homolog 6)
- IGF1R (insulin like growth factor 1 receptor)
- MC1R (melanocortin 1 receptor)
- MDM2 (MDM2 proto-oncogene)
- MLH1 (mutL homolog 1)
- MSH2 (mutS homolog 2)
- MYCN (MYCN proto-oncogene, bHLH transcription factor)
- MYOG (myogenin)
- PAX3 (paired box 3)
- PAX7 (paired box 7)
- PIK3CA (phosphatidylinositol-4,5-bisphosphate 3-kinase catalytic subunit alpha)
- PIK3CB (phosphatidylinositol-4,5-bisphosphate 3-kinase catalytic subunit beta)
- PIK3CD (phosphatidylinositol-4,5-bisphosphate 3-kinase catalytic subunit delta)
- PIK3CG (phosphatidylinositol-4,5-bisphosphate 3-kinase catalytic subunit gamma)
- MAPK1 (mitogen-activated protein kinase 1)
- RHD (Rh blood group D antigen)
- TP53 (tumor protein p53)
- BUB3 (BUB3 mitotic checkpoint protein)
- TRIP13 (thyroid hormone receptor interactor 13)
- CEP57 (centrosomal protein 57)

Score below 0.1, mostly text-mined (520):
IGF1, AKT1, MET, MIR206, TGFB1, EGFR, EWSR1, CXCR4, FSD1, FSD1L, CAV1, CDK4, DMD, MYC, ABCB1, TNF, ACTB, CDKN1A, EGR1, EZH2, MTOR, KRAS, PLAT, PLK1, MAPK8,
MAP2K7, CXCL12, SIX1, STIM1, EZR, HDAC9, NES, TBC1D9, PARP1, CCND1, BCL2, CASP3, MAPK14, CTNNB1, GLI2, HGF, NR4A1, HES1, IFNG, IGFBP6, IL15, MMP2, PTGS2, PTPN11, RB1,
RPE65, SLC2A1, TFCP2, VIM, PROM1, DYRK1B, YAP1, NCOA2, CD274, TDP1, ACKR3, KIDINS220, ARHGEF25, H19, MIR27A, DUX4, BIRC2, BMP4, BRAF, CASP8, CCK, CCND2, COL11A2, CRK, CRKL,
EGF, EPHA3, EPHB4, ERBB2, FGFR1, GPC5, FHL2, FOXF1, FOXM1, FN1, GABPA, MSTN, GPC3, IGFBP2, ILK, ITGA2, KIT, KIF22, MMP9, ABCC1, NFE2L2, NHS, NOTCH3, CCN3, PDGFRA,
PDGFRB, PLG, PTEN, RAG2, RASGRF1, SMARCA4, SMARCB1, SMO, SP1, STAT3, SYT1, TBX2, TRA, WEE1, AIMP2, DLK1, TNFRSF10B, HDAC3, KAT2B, MBD2, GRAP2, ABCG2, AHSA1, UTS2, IL24,
PHB2, SMUG1, RNF19A, POLDIP2, EIF3K, OBP2A, SLC12A9, MIB1, ORAI1, DNER, MIR203A, MIR450B, AADAC, ACTL6A, ACVRL1, AP2A1, AP2B1, AGER, JAG1, NR0B1, ALB, ALPI, ALPP, ANPEP, APEX1,
XIAP, APP, RHOA, ARRB1, ATM, ATP2B1, BAGE, BCL2L1, BMP2, SERPING1, CA5A, CA8, CAV2, CAV3, CD47, CDC42, CDH15, CDKN1C, CDKN2B, CDKN2C, CEACAM5, CETN1, CEACAM3, CEACAM7, CHRNG,
CLTC, CYP2B6, DAG1, DCC, DMPK, DNMT3B, EDN3, ENG, ENO2, EPO, EPOR, ERBB3, ERG, ESR1, ESR2, ETV4, F2R, F2RL2, F3, FABP2, FCGRT, FGF2, FGFR3, FOXF2, FOXS1,
FOXO3, FLT1, FOLH1, FUS, G6PD, GLB1, GLI3, UTS2R, GPT, GSK3B, H2AX, CFH, CFHR1, HIC1, HIF1A, HLA-A, HLA-DMA, HMGB1, HMOX1, HNRNPH1, HOXB6, HRG, HSPA4, HSP90AA1, HTC2,
TNC, IAPP, ICAM1, RBPJ, IL1R1, IL4, IL6, IL6ST, CXCL8, CXCR2, INSM1, INSR, INSRR, IRS1, ITGAM, JARID2, LGALS3, LIF, LTK, SMAD4, MB, MCL1, MDM4, MEF2C, MEF2D,
KITLG, MGMT, CIITA, CD99, MKI67, MAP3K10, MMP14, MPST, MT-CO2, MYF5, MYF6, MYL1, PPP1R12A, NACA, NELL1, NEU2, NFKB1, NGF, GNE, NOS1, NOS2, NOTCH1, NPM1, YBX1, NTRK1,
ODC1, SERPINE1, PAK1, PAM, PAX5, PAX9, PCNA, PDPK1, SERPINF1, ABCB4, PLAG1, PLAU, POU4F1, PPARA, PRKCI, PKN1, MAPK3, PSG2, PTBP1, PTH, PTHLH, PTPRC, PVALB, MOK, RAF1,
RBBP7, RELA, ROCK1, RPS6KA2, RRM2, TSPAN31, CCL2, CCL5, CCL11, MAP2K4, SGCA, SGK1, FBXW4, SHH, SLPI, SMARCA1, SNAI1, SNRPF, SOS1, SOX2, SOX11, SP3, SPP1, SRMS, SSX1,
SSX2, SS18, STAT6, SYP, TAT, TAFAZZIN, TBP, TBX3, TRBV20OR9-2, TEAD1, TERT, TFAP2B, TFE3, TFRC, TGFBR1, TH, TNNT1, TP73, TTN, TXN, UCHL3, UTRN, UVRAG, WNT2, WT1,
YES1, ZBTB16, ST8SIA4, TFPI2, HMGA2, ST8SIA2, COIL, TAM, CLTCL1, BFSP2, RGS5, LMO4, TP63, PTCH2, NCOA1, TNFSF14, TNFSF10, FADD, DLEU2, NR1I2, SYNJ1, PHOX2B, WASF1, RGN, SLC16A4,
SLC16A3, LARGE1, NOG, BAG3, HDAC4, MAML1, HDAC6, ARPC5, LRPPRC, OLIG2, SPRY1, SPRY2, EFS, TUBA1B, MYCNOS, OLFM1, MERTK, ENOX2, CARM1, CIB2, PDLIM5, IGF2BP1, TNFSF13B, HPSE, MTMR11,
CKAP4, CHEK2, ZHX2, CEP164, MMRN1, SIRT2, HMGXB3, KDM1A, ZNF609, CMTR1, PPRC1, CIC, VPS13A, SATB2, SIRT1, HEY1, SUZ12, ZNF281, BRD1, PANX1, PTPN22, ANKRD2, DUX1, ANKRD1, EML4,
IGHV1-12, DLL1, TRAV29DV5, TRAJ60, TRAC, SETD2, TRPM5, MRM2, IL22, SDF4, LEF1, ETV7, SUFU, LUC7L3, NANS, FAM193B, P4HTM, FEV, MSTO1, GOLPH3L, PACC1, MEG3, ZNF331, HES6, FEM1A,
NLRP2, CCDC88A, DEPDC1B, PDGFC, PCDHA4, PARD3, XAB2, CHPT1, PNPLA2, VANGL2, WDR48, CXCL16, IL21, GOLPH3, GORASP1, MARCKSL1, WNK1, GGCT, SLC52A2, DHDDS, WLS, MINDY3, SPRY4, ARHGAP24, MAGT1,
RITA1, TANC1, WNT3A, BMF, SLFN11, TNFRSF13C, TWIST2, PWAR1, PDIK1L, SMYD1, VGLL2, FNDC5, NUTM1, PGP, CAVIN1, CAVIN4, PRSS57, MIRLET7C, MIR145, MIR18A, MIR197, MIR19A, MIR19B1, MIR20A, MIR214,
MIR22, MIR223, MIR29A, MIR92A1, MIR17HG, PLIN5, XRCC6P5, MIR378A, MIR431, MIR410, MIR486-1, MIR545, MIR411, MIR605, MIR874, DUX4L9, MTCO2P12, HBB-LCR, LOC110806263, H3P10
